Nagashima-type palmoplantar keratosis
Mus musculus, Alliance of Genome Resources disease annotations

A nonepidermolytic palmoplantar keratoderma characterized by mild, well-demarcated, diffuse erythematous hyperkeratosis that is nonprogressive after the second decade of life which extends onto the dorsal surfaces of the palms and feet and the Achilles tendon area, with a high frequency of hyperhidrosis on the palms and soles and without flexion contractures or constricting bands that has material basis in homozygous or compound heterozygous mutation in the SERPINB7 gene on chromosome 18q21.33.

Identifier: DOID:0070555
Synonyms: NPPK; palmoplantar keratoderma Nagashima type; PPKN; SERPINB7-RELATED CONDITION; SERPINB7-RELATED DISORDERS
Parent terms: is a nonepidermolytic palmoplantar keratoderma; is a autosomal recessive disease; is a Diffuse Palmoplantar Keratoderma
Evidence codes: IEA electronic annotation

Associated genes (1):
- Serpinb7 (serine (or cysteine) peptidase inhibitor, clade B, member 7): implicated via orthology, IEA based on SERPINB7 (Hsa)
